microRNA set: Nfyb
Species: Mus musculus
Database: miEAA, TransmiR Transcription factors precursor

microRNAs (134):
- mmu-mir-101b
- mmu-mir-101c
- mmu-mir-103-1
- mmu-mir-103-2
- mmu-mir-106b
- mmu-mir-107
- mmu-mir-1192
- mmu-mir-12185
- mmu-mir-12192
- mmu-mir-12193
- mmu-mir-128-1
- mmu-mir-129-2
- mmu-mir-1291
- mmu-mir-129b
- mmu-mir-1306
- mmu-mir-130a
- mmu-mir-130b
- mmu-mir-143
- mmu-mir-145a
- mmu-mir-148b
- mmu-mir-149
- mmu-mir-181a-1
- mmu-mir-181b-1
- mmu-mir-185
- mmu-mir-1892
- mmu-mir-1894
- mmu-mir-1930
- mmu-mir-1933
- mmu-mir-1938
- mmu-mir-1947
- mmu-mir-1956
- mmu-mir-1982
- mmu-mir-210
- mmu-mir-22
- mmu-mir-25
- mmu-mir-26a-1
- mmu-mir-301a
- mmu-mir-301b
- mmu-mir-3062
- mmu-mir-3069
- mmu-mir-3083b
- mmu-mir-3089
- mmu-mir-3091
- mmu-mir-3098
- mmu-mir-30c-1
- mmu-mir-30e
- mmu-mir-3101
- mmu-mir-3104
- mmu-mir-33
- mmu-mir-339
- mmu-mir-345
- mmu-mir-3473d
- mmu-mir-3474
- mmu-mir-3535
- mmu-mir-3572
- mmu-mir-3618
- mmu-mir-3971
- mmu-mir-5107
- mmu-mir-5113
- mmu-mir-5114
- mmu-mir-5121
- mmu-mir-5128
- mmu-mir-5133
- mmu-mir-5134
- mmu-mir-5136
- mmu-mir-5621
- mmu-mir-5622
- mmu-mir-5627
- mmu-mir-6335
- mmu-mir-6345
- mmu-mir-6371
- mmu-mir-6402
- mmu-mir-6403
- mmu-mir-677
- mmu-mir-688
- mmu-mir-6899
- mmu-mir-6902
- mmu-mir-6910
- mmu-mir-6914
- mmu-mir-6915
- mmu-mir-6916
- mmu-mir-6943
- mmu-mir-6954
- mmu-mir-6956
- mmu-mir-6959
- mmu-mir-6960
- mmu-mir-6965
- mmu-mir-6967-1
- mmu-mir-6967-2
- mmu-mir-6970
- mmu-mir-6971
- mmu-mir-6976
- mmu-mir-6977
- mmu-mir-6987
- mmu-mir-6988
- mmu-mir-6992
- mmu-mir-7017
- mmu-mir-7020
- mmu-mir-7021
- mmu-mir-7035
- mmu-mir-7036b
- mmu-mir-704
- mmu-mir-7041
- mmu-mir-7042
- mmu-mir-7048
- mmu-mir-7049
- mmu-mir-7062
- mmu-mir-7067
- mmu-mir-7073
- mmu-mir-7077
- mmu-mir-7078
- mmu-mir-7079
- mmu-mir-7082
- mmu-mir-7084
- mmu-mir-7085
- mmu-mir-7089
- mmu-mir-709
- mmu-mir-7116
- mmu-mir-7119
- mmu-mir-713
- mmu-mir-7224
- mmu-mir-7237
- mmu-mir-761
- mmu-mir-7648
- mmu-mir-7662
- mmu-mir-7667
- mmu-mir-7674
- mmu-mir-7682
- mmu-mir-7a-1
- mmu-mir-8093
- mmu-mir-8112
- mmu-mir-8114
- mmu-mir-93
- mmu-mir-9769
